Gene list: Rap protein signal transduction
Species: Homo sapiens
Database: Harmonizome dataset GO Biological Process Annotations 2025
Description: A series of molecular signals within the cell that are mediated by a member of the Rap family of proteins switching to a GTP-bound active state. (Gene Ontology, GO_0032486)
Link: http://amigo.geneontology.org/amigo/term/GO:0032486
Set type: biological process
Association: gene-biological process associations from curated gene annotations
Measurement: association by literature curation

Genes (10):
- RAP2B (RAP2B, member of RAS oncogene family)
- SGSM3 (small G protein signaling modulator 3)
- RAPGEF3 (Rap guanine nucleotide exchange factor 3)
- RAPGEF1 (Rap guanine nucleotide exchange factor 1)
- RAP1B (RAP1B, member of RAS oncogene family)
- RAP1A (RAP1A, member of RAS oncogene family)
- RAPGEF2 (Rap guanine nucleotide exchange factor 2)
- RAP2A (RAP2A, member of RAS oncogene family)
- RAP2C (RAP2C, member of RAS oncogene family)
- PLK2 (polo like kinase 2)
